# medullary carcinoma cell

Organism: Homo sapiens
Source: Harmonizome dataset TISSUES Text-mining Tissue Protein Expression Evidence Scores
Set type: tissue
Association: protein-tissue associations from automated text-mining of biomedical literature
Measurement: association by text-mining

A cell of a carcinoma composed mainly of epithelial elements with little or no stroma. Medullary carcinomas of the breast constitute 5%-7% of all mammary carcinomas; medullary carcinomas of the thyroid comprise 3%-10% of all thyroid malignancies. (BRENDA Tissue and Enzyme Source Ontology, BTO_0000191)

Genes (154):
RET, CALCA, ASCL1, CEACAM4, CHGA, SSTR2, SSTR5, ZHX2, SSTR1, PSPN, SST, KIF15, KIFC1, AKT1, CDK5R1, CASP3, PARP1, GAB1, MAP1LC3B, MTOR, HADHA, MIR183, BMF, NOTCH1, TRAF3,
HES2, TPX2, GAST, ATF1, IFI16, ST13, ARHGAP18, HES6, SDCBP, STARD13, RPS6KB1, BCL2L11, SLC5A5, ESM1, CCK, PTPN13, ATP6V0A1, RPS6, SNED1, MAP3K20, STAT3, PROC, ARTN, CCND1, GART,
CASP10, EIF4EBP1, CEACAM6, HEY2, EGFR, CASR, CD177, CEACAM1, GDNF, NTS, CEACAM7, CCKBR, PTTG1, KRT20, ACTR1B, CLDN11, HPGD, TNFSF8, TPCN1, CILK1, HEY1, ARF6, LAMA2, IL2, CCNB1,
CASP8, CALCR, RREB1, MDM2, INSL3, ADAP1, NRTN, CD4, DUSP1, STMN2, PAM16, S100A13, USF2, CALCB, RPIA, MBOAT4, CD58, FGG, UPRT, PAX1, ITPA, PTGS2, TNFSF14, ALOX15, FSTL3,
TRAC, CD48, GHRL, CST3, NME1, CD86, BCO1, NAA10, MLNR, SPINK1, RAMP3, CD244, USF1, CEACAM5, PAX9, GFRA1, CD80, NPB, MBP, HSPA4, RAMP1, FRS2, NPAT, CTLA4, CDR1,
GRP, ENO2, TUBA1A, TCF7, FST, TCF7L2, TRH, CST4, TNF, REL, CHGB, TPH1, GCG, DBH, GRAP2, SERPINE1, GCGR, PCYT1A, PCSK2, PCSK1, NRAS, PAM, MTHFR, ICAM1, OSTC,
SYP, MCF2, ENGASE, NF1
